# GCUGGUG

Organism: Gallus gallus
Source: miEAA, miRBase Seed family mature

microRNAs (1):
gga-miR-138-5p
